# cell-cell junction assembly

Organism: Homo sapiens
Source: Harmonizome dataset GO Biological Process Annotations 2015
Set type: biological process

The aggregation, arrangement and bonding together of a set of components to form a junction between cells. (Gene Ontology, GO_0007043)

Genes (77):
ACTN4, ANK2, APC, ARL2, CD9, CDH1, CGN, CLDN12, CLDN14, CLDN15, CLDN17, CLDN18, CLDN19, CLDN20, CLDN22, CLDN23, CLDN9, CNTNAP1, CRB3, CTNNA1, DLG1, DLG5, DSG1, ECT2, EPB41L3,
F11R, FBF1, FLCN, FRMPD2, GJA1, GJA4, GJA5, GJB1, GJB2, GJC1, GJD3, GNPAT, GRHL2, HDAC7, HEG1, ITGB1, JUP, LIM2, MARVELD2, MARVELD3, MICALL2, MPP7, MTDH, NFASC, OCLN,
PALS1, PARD3, PARD6A, PARD6B, PARD6G, PATJ, PKN2, PKP2, PKP3, PKP4, PRKCA, PRKCI, PTPRO, RAB13, RAMP2, RHOA, RHOC, SRF, STRN, TBCD, TJP1, TLN1, TLN2, TRPV4, UGT8,
VCL, WNT11

Link: http://amigo.geneontology.org/amigo/term/GO:0007043
